# DLX6 (distal-less homeobox 6)

Organism: Homo sapiens
Source: DoRothEA, low-confidence levels D and E
Confidence scale: A (highest, curated) to E (lowest, predicted from motifs or co-expression)

Confidence E, positive mode of regulation (447):
AADACL2, ABCA10, ABCG1, ABI2, ABITRAM, ACE, ADAM30, ADAMTS9, ADTRP, AHCYL1, AKAP9, AMBP, AMIGO2, AMY2B, ANK2, ANK3, ANKFN1, ANKRD28, ANKRD54, ANO3, AP4B1, APOL3, AR, ARHGAP6, ARHGEF7,
ARMCX1, ASB3, ATOH1, ATP2C1, ATP6AP1L, BABAM1, BAZ1A, BCAR3, BCAT2, BCL7C, BEX5, BLTP1, BRAF, BRWD3, BTBD10, BTBD3, C10orf90, C11orf96, C1S, C6orf141, C9orf152, CAMTA1, CAP2, CASP4, CCDC159,
CCDC171, CCDC174, CCDC3, CCL15, CD300LG, CDC5L, CDCA2, CDIN1, CDK5RAP2, CELF3, CENPI, CEP152, CEP170, CFAP61, CHIT1, CHKB, CLASP2, CLCN4, CLDN2, CLDN3, CLIP4, CLPB, CMKLR2, CNTD1, CNTNAP2,
CNTNAP3B, COA3, COL11A2, COL4A5, COL9A3, CPLX2, CPM, CPNE1, CSAD, CSGALNACT1, CSMD3, CST9L, CTNNA2, CTPS1, CTXN3, CUL1, CWC15, CXCL13, CXCR4, CYTL1, DCAF1, DCAF4L2, DCDC1, DCTN2, DCTN4,
DCTPP1, DDHD2, DDX11, DEDD, DGCR6L, DHX30, DHX32, DIABLO, DLX1, DLX5, DMD, DMRT3, DNAAF9, DOCK8-AS1, DPH5, DUSP18, DUSP21, DUSP26, EGF, EGFLAM, EIF3A, ELL3, EMB, EN1, ENG,
ENOX1, ENSA, EPS15L1, ESRRG, ESYT2, F3, FAM107B, FAM182B, FAM20A, FAM240A, FAM43A, FAT3, FBXO4, FBXO7, FBXW10B, FGF17, FOXA1, FOXD3, FOXP2, FOXR1, GABRA4, GABRG3, GAP43, GAS7, GATA4,
GBP2, GJB6, GKN2, GLB1L, GMIP, GMNN, GPM6B, GPR179, GRIK3, GSDMC, GSTCD, GTF3A, H3C6, HAUS8, HERC4, HERC5, HINFP, HMCN2, HNRNPK, HOXB8, HSPB6, IDO2, IFNL1, IFRD1, IGSF21,
IKZF4, IL10RB, ISYNA1, ITGAM, IVNS1ABP, JMJD1C, KCNJ8, KCNK1, KCTD4, KDM1B, KIF17, KLHDC8B, KRT2, KRT23, KRT24, KRT72, KRTAP11-1, L3MBTL2, LCE1D, LCE1F, LHFPL4, LMO7, LPAR6, LPIN2, LPP,
LRRC17, LRRC46, LRRCC1, LTB4R, LTBP4, LYRM7, LZTR1, MAOB, MAP6D1, MARCHF7, MCF2, MCHR1, MCUB, MFSD1, MKKS, MMP14, MON1B, MOS, MPPED2, MRTFA, MS4A1, MS4A5, MTSS2, MX1, MYO3A,
N4BP2, NAALADL2, NANP, NAT1, NAV2, NDUFS2, NDUFV3, NEK1, NET1, NF1, NF2, NGB, NIN, NIPA1, NKPD1, NKX3-1, NLRP7, NOL11, NPY1R, NPY5R, NR2C1, NRG3, NRXN1, NUBPL, NUCKS1,
NUDCD1, NXT2, OGDHL, OLFML3, ONECUT1, OPN4, OR4K15, OR4N4, OR51S1, OR5K2, OR5M10, OTULINL, OXGR1, P2RX7, PAK3, PAK4, PAK6, PAPOLG, PARVB, PATJ, PBOV1, PCDHGA12, PDE4D, PDE7A, PDPK1,
PGAP3, PGGT1B, PGR, PHLDB2, PHTF2, PI3, PI4K2A, PLB1, PLCB4, PLCE1, PLEKHA5, PLEKHG3, PLEKHS1, PLP1, POLR2B, POLR2F, POLR3K, POMGNT1, POU3F4, POU6F2, PPBP, PPFIA3, PPP2R2B, PPP3CC, PRDM4,
PRKAR1B, PRKN, PRMT1, PROSER3, PRP4K, PRPF39, PRR20C, PRRT3, PTK2, PTPRQ, PXN, RAB41, RANBP9, RAPGEF4, RASGEF1C, RASGRF1, RBFOX1, RBM17, RBM4, REN, RETSAT, REV1, RFX3, RGL1, RHBDL2,
RIMKLB, RIMS2, RIOK1, RPL5, RPRD1A, RPS29, RRAS2, RUFY1, RUFY3, RUSC2, S100B, SAXO1, SCAPER, SCART1, SCLT1, SEC31B, SEMG2, SENP6, SEPTIN10, SERPINB7, SERPIND1, SFI1, SFMBT1, SIRAL2, SLC17A7,
SLC22A10, SLC22A14, SLC24A2, SLC25A27, SLC26A6, SLC44A1, SLC5A7, SLX4IP, SMAD9, SMARCE1, SMCO3, SMIM35, SNX13, SOCS6, SOX30, SPACA5, SPAG9, SPATA6L, SPEF2, SPICE1, SPMIP4, SRCIN1, ST18, STIM2, STK3,
STK33, SUPT3H, SUPV3L1, SYCP2L, SYDE1, SYNE2, SYT10, TAP2, TBC1D32, TBK1, TDRKH, TEAD1, TENM4, TESK2, TGFBR1, TGIF1, THAP4, THOC5, TIMM13, TIPE1, TMEM106A, TMEM129, TMEM191B, TMEM191C, TMEM205,
TMEM44, TMEM59, TMEM74B, TMIGD1, TMOD2, TNIP1, TNRC18, TPBG, TPT1, TRDN, TRIM26, TRIM39, TRIM50, TRIM73, TRIM74, TRIP12, TSPAN13, TTC39C, TTYH1, TUSC3, UBR2, UCHL1, UNC5CL, UNCX, URGCP,
URGCP-MRPS24, USP2, VCX2, VCX3A, VCX3B, VPS16, WDPCP, WDR35, WFDC9, WNT5B, XBP1, YARS2, ZBED5, ZC3H7A, ZCWPW1, ZDHHC5, ZNF232, ZNF322, ZNF638, ZNF793, ZNF816, ZNF816-ZNF321P
